# peroxisomal importomer complex

Organism: Rattus norvegicus
Source: Gene Ontology annotations
Aspect: cellular component
Evidence codes: IBA biological aspect of ancestor; IEA electronic annotation; ISO sequence orthology

A protein complex responsible for transporting proteins into the peroxisomal matrix. An example of this complex is Pex14 found in S. cerevisae which has 9 core components and 12 transient interaction partners.

Genes annotated directly (2):
- Pex13 (peroxisomal biogenesis factor 13): part of, IBA; IEA; ISO
- Pex14 (peroxisomal biogenesis factor 14): part of, IBA; IEA; ISO

Identifier: GO:1990429
Synonyms: peroxisomal import pore; peroxisomal protein import machinery
Parent terms: is a transporter complex
